# CHARCOT-MARIE-TOOTH DISEASE, AXONAL, TYPE 2B (disorder)

Organism: Homo sapiens
Source: DisGeNET, all sources
Class: Disease or Syndrome

Score 0.3 or more (1):
- RAB7A (RAB7A, member RAS oncogene family)

Score 0.1 to 0.3 (1):
RAB7B

Score below 0.1, mostly text-mined (4):
- SPTLC1 (serine palmitoyltransferase long chain base subunit 1)
- DNM2 (dynamin 2)
- NGF (nerve growth factor)
- RAB18 (RAB18, member RAS oncogene family)

UMLS: C1833219
